negative regulation of chloride transport (GO:2001226)
Mus musculus, miEAA, GO Annotations indirect mature

microRNAs (1):
mmu-miR-3960
